Organism: Bos taurus
Source: Gene Ontology annotations
Aspect: biological process
Evidence codes: IEA electronic annotation; ISS sequence or structural similarity

Genes annotated directly (3):
- LIMK2 (LIM domain kinase 2): involved in, IEA; ISS
- MYO5A (myosin VA): involved in, IEA
- TESK1 (testis associated actin remodelling kinase 1): involved in, IEA

Further genes annotated to more specific terms (53):
- AP3B1 (adaptor related protein complex 3 subunit beta 1)
- AP3B2 (adaptor related protein complex 3 subunit beta 2)
- AP3D1 (adaptor related protein complex 3 subunit delta 1)
- AP3M1 (adaptor related protein complex 3 subunit mu 1)
- AP3M2 (adaptor related protein complex 3 subunit mu 2)
- AP3S1 (adaptor related protein complex 3 subunit sigma 1)
- AP3S2 (adaptor related protein complex 3 subunit sigma 2)
- BICDL1 (BICD family like cargo adaptor 1)
- BICDL2 (BICD family like cargo adaptor 2)
- BLOC1S1 (biogenesis of lysosomal organelles complex 1 subunit 1)
- BLOC1S2 (biogenesis of lysosomal organelles complex 1 subunit 2)
- BLOC1S3 (biogenesis of lysosomal organelles complex 1 subunit 3)
- BLOC1S6 (biogenesis of lysosomal organelles complex 1 subunit 6)
- CADPS (calcium dependent secretion activator)
- CADPS2 (calcium dependent secretion activator 2)
- CCDC186 (coiled-coil domain containing 186)
- CDK5 (cyclin dependent kinase 5)
- CLN3 (CLN3 lysosomal/endosomal transmembrane protein, battenin)
- DNM1 (dynamin 1)
- DNM2 (dynamin 2)
- DTNBP1 (dystrobrevin binding protein 1)
- F8A1 (coagulation factor VIII associated 1)
- FNBP1L (formin binding protein 1 like)
- FYCO1 (FYVE and coiled-coil domain autophagy adaptor 1)
- HAP1 (huntingtin associated protein 1)
- HTT (huntingtin)
- KIF16B (kinesin family member 16B)
- KIF1C (kinesin family member 1C)
- KIF5A (kinesin family member 5A)
- KIF5B (kinesin family member 5B)
- LIN7A (lin-7 homolog A, crumbs cell polarity complex component)
- LIN7B (lin-7 homolog B, crumbs cell polarity complex component)
- LIN7C (lin-7 homolog C, crumbs cell polarity complex component)
- LOC101904627 (transmembrane protein 230-like)
- LOC786363 (tumor susceptibility gene 101 protein)
- MREG (melanoregulin)
- MX1 (MX dynamin like GTPase 1)
- MX2 (MX dynamin like GTPase 2)
- NDEL1 (nudE neurodevelopment protein 1 like 1)
- PDZD11 (PDZ domain containing 11)
- RAB11A (RAB11A, member RAS oncogene family)
- RAB11B (RAB11B, member RAS oncogene family)
- RAB1A (RAB1A, member RAS oncogene family)
- SNAPIN (SNAP associated protein)
- SNCA (synuclein alpha)
- SPG11 (SPG11 vesicle trafficking associated, spatacsin)
- STXBP1 (syntaxin binding protein 1)
- STXBP2 (syntaxin binding protein 2)
- TMEM230 (transmembrane protein 230)
- TOR1A (torsin family 1 member A)
- TRAK2 (trafficking kinesin protein 2)
- TRIM46 (tripartite motif containing 46)
- VAMP7 (vesicle associated membrane protein 7)

GO term: establishment of vesicle localization
The directed movement of a vesicle to a specific location.
Identifier: GO:0051650
Synonyms: establishment of vesicle localisation
Parent terms: is a vesicle localization; is a establishment of localization in cell; is a establishment of organelle localization
Child terms with annotated genes: synaptic vesicle transport (31); establishment of pigment granule localization (6); vesicle cytoskeletal trafficking (32); dense core granule transport (1); exosomal secretion (1); dense core granule exocytosis (4)
